# PMC3166354__F1

Organism: Homo sapiens
Source: Harmonizome dataset PFOCR Pathway Figure Associations 2023
Set type: pathway

Cellular and Molecular Action of the Mitogenic Protein-Deamidating Toxin from Pasteurella multocida (Pathway Figure Optical Character Recognition, )

Genes (11):
- CDC42 (cell division cycle 42)
- EGFR (epidermal growth factor receptor)
- JAK1 (Janus kinase 1)
- JAK2 (Janus kinase 2)
- NOTCH1 (notch receptor 1)
- PDK1 (pyruvate dehydrogenase kinase 1)
- PIM1 (Pim-1 proto-oncogene, serine/threonine kinase)
- PLCB1 (phospholipase C beta 1)
- RAC1 (Rac family small GTPase 1)
- STAT1 (signal transducer and activator of transcription 1)
- STAT3 (signal transducer and activator of transcription 3)

Study: PMC3166354
Link: https://pfocr.wikipathways.org/figures/PMC3166354__F1.html
